Disease: primary autosomal recessive microcephaly 31
Species: Danio rerio
Database: Alliance of Genome Resources disease annotations
Description: A primary autosomal recessive microcephaly that is characterized by progressive small head circumference and poor overall postnatal growth and that has material basis in homozygous mutation in the CDK4 gene on chromosome 12q14.
Identifier: DOID:0051074
Synonyms: MCPH31
Parent terms: is a autosomal recessive primary microcephaly
Evidence codes: IEA electronic annotation

Associated genes (1):
- cdk4 (cyclin dependent kinase 4): implicated via orthology, IEA based on CDK4 (Hsa)
